Organism: Homo sapiens
Source: Harmonizome dataset Reactome Pathways
Set type: pathway
Association: protein-pathway associations from curated pathways
Measurement: association by literature curation

Genes (22):
- PTPN11 (protein tyrosine phosphatase non-receptor type 11)
- NRAS (NRAS proto-oncogene, GTPase)
- GRB2 (growth factor receptor bound protein 2)
- MAPK3 (mitogen-activated protein kinase 3)
- EGF (epidermal growth factor)
- TYK2 (tyrosine kinase 2)
- EGFR (epidermal growth factor receptor)
- CDK1 (cyclin dependent kinase 1)
- MAPK1 (mitogen-activated protein kinase 1)
- MAP2K2 (mitogen-activated protein kinase kinase 2)
- SOS1 (SOS Ras/Rac guanine nucleotide exchange factor 1)
- IL6 (interleukin 6)
- YWHAB (tyrosine 3-monooxygenase/tryptophan 5-monooxygenase activation protein beta)
- HRAS (HRas proto-oncogene, GTPase)
- SHC1 (SHC adaptor protein 1)
- IL6R (interleukin 6 receptor)
- MAP2K1 (mitogen-activated protein kinase kinase 1)
- JAK2 (Janus kinase 2)
- JAK1 (Janus kinase 1)
- RAF1 (Raf-1 proto-oncogene, serine/threonine kinase)
- KRAS (KRas proto-oncogene, GTPase)
- IL6ST (interleukin 6 cytokine family signal transducer)

Set: SHC1 events in EGFR signaling
Link: http://www.reactome.org/PathwayBrowser/#/R-HSA-180336
